# PMC5289111-peerj-05-2831-s003.xlsx-Up gene-Unnamed 1

Organism: Homo sapiens
Source: Enrichr library Rummagene signatures
Set type: gene sets mined from supplementary tables of open-access papers
Resource: https://rummagene.com/

Labelled up (148):
USF2, HOXA10, CEBPA, NR5A1, SRF, PHOX2A, ELF1, SREBF2, CDX2, EPAS1, FOS, RARB, GABPA, REL, FOXP1, RBPJ, PHOX2B, STAT2, PAX6, MYOD1, RXRA, DLX5, POU1F1, POU5F1B, FLI1,
RELA, NR2E1, FOSL1, FOXA1, GLI2, HBP1, ETS2, HNF4A, PGR, ESR1, SPI1, PPARG, SMAD1, FOXM1, PAX2, NFAM1, NFIA, CTNNB1, NFKB1, SOX2, HIF1A, SMAD4, YY1, STAT5A, POU5F1,
STAT1, MYB, SMAD2, CDX1, GATA3, GATA2, HOXD3, BCL3, NR3C1, EGR3, REST, EBF1, ESR2, ATF2, CREB1, ARNT, SP3, HOXB1, OLIG1, RUNX2, SP2, NR1H3, E2F1, ATF6, EGR4,
CEBPE, NR1H2, E2F2, HOXA5, SP4, NFYA, NR2F1, PPARD, SREBF1, SP1, EGR2, FOXO1, CEBPD, TFAP2B, EGR1, WT1, FOSB, KLF6, NFATC2, HOXA1, E2F4, POU2F2, SOX10, NFATC1, MITF,
FOSL2, PTX3, CEBPB, GATA1, LEF1, TCF3, RARA, BRCA1, TCF7, JUNB, TP53, E2F3, USF1, ATF3, FOXO4, AR, SMAD7, SIX3, GLI1, NFIC, RELB, PAX3, TBP, JUN, STAT5B,
TFAP2A, NR4A2, TCF4, VDR, ERG, HNF1A, JUND, STAT3, SMAD3, ATF4, CREBBP, ATF1, ETS1, ETV4, ZBTB16, RARG, FOXA2, TFAP2C, BCL6, ELK1, TCF7L2, FOXO3, CREM

Study: PMC5289111
